# Ran gtpase activating proteins (RANGAP)

Organism: Drosophila melanogaster
Source: FlyBase gene groups

Members (1):
- RanGAP (Ran GTPase activating protein)

Identifier: FBgg0000332
Parent terms: subgroup of Ras superfamily gtpase activating proteins (RAS-SF-GAP)
